Organism: Homo sapiens
Source: miEAA, NPInter mature

microRNAs (16):
hsa-miR-30b-3p, hsa-miR-34b-3p, hsa-miR-124-3p, hsa-miR-494-3p, hsa-miR-2116-3p, hsa-miR-607, hsa-miR-34c-3p, hsa-miR-551b-3p, hsa-miR-501-3p, hsa-miR-155-3p, hsa-miR-548x-3p, hsa-miR-500a-3p, hsa-miR-506-3p, hsa-miR-138-2-3p, hsa-miR-30e-3p, hsa-miR-331-3p

microRNA set: NARS
